Organism: Mus musculus
Source: Enrichr library Allen Brain Atlas
Set type: genes expressed above or below the brain average in a brain structure
Resource: http://www.brain-map.org/

Up-regulated or higher (301):
Adgrf2, Ccdc63, Rftn2, Prpf4, Dusp5, Tsen15, Atad2b, Prr15, Hoxd8, Esam, Zcchc4, Slc40a1, Lypd4, Pcp2, Or51b6, Clec16a, Usp25, Rpusd4, Zic2, Serpina5, Cbln1, Cox4i2, Fam91a1, Vwc2, Kif16b,
Isx, Timp4, Rgs13, Tmc7, Vegfd, F13a1, Lrp2bp, Abtb2, Taf5, Ackr5, Olfml1, Dpy19l2, Tmem91, C14ORF159, Pgm3, Arap1, Trim17, Unc13d, Slc2a10, Appl2, C9ORF9, Zbtb26, Nup153, Armc7, Bpifb2,
Ccl20, Steap4, Agtr2, Itgb2, Taf7l, Ccdc85a, Adgrf3, C2ORF73, Tex13a, Nr0b2, Hhatl, Pon3, Abca13, F9, Max, Bdkrb1, Sdr9c7, Cdh15, Stk36, Irak4, Slc22a4, Tdrd9, Ankrd60, Cdh3, Fzd4,
Lhx1, Inmt, C2ORF82, Or1m1, Ttf2, Stap2, Prps2, F5, Lgr6, Crybb2, Ankrd53, KIAA2026, Gpx7, Ldaf1, C17ORF97, Lrrc10b, Tsnaxip1, Plaat1, Smc1b, Psd2, Ahr, Mmp24, Rab5c, Mageh1, Nr0b1,
Trim14, Krt28, Gfer, Mad2l1bp, Ly6d, Lrrc8a, Prox2, Slc25a13, Cntfr, Chd7, Bmp8a, Dbi, Ube2v2, Otog, Card9, Dmc1, Rbm39, Kazald1, Hccs, Elovl7, Arhgap5, Acadsb, Kera, Cnksr3, Kcnj12,
Pou4f2, Nkain4, Aste1, Cd28, Zbbx, Col18a1, Dnaaf19, Tead1, Anxa9, Ca9, Mars2, Astn2, Or51s1, Tmem186, Fam111a, Fbxw8, Kirrel1, Rhbg, Foxh1, Suv39h2, Serpinb9, Kdm6a, Ino80c, Mrgprd, Esrrb,
Rai2, Cep76, Mzt1, Tekt1, Marchf3, Cd300a, Grin2c, Cfd, Slc2a5, Krt4, Rfc2, Pcdhgb7, Btnl9, Sprr3, Ttc12, Grid2, Rtel1, Fndc8, Efs, Svep1, Cfap65, St3gal2, Cnot2, Pcnx3, Bhlha9,
C14ORF39, Serpina9, Exph5, Prom2, Higd1b, Tbx10, Rac2, Lrrc1, Cep295nl, C3ORF18, Adck2, Apold1, Gltpd2, Gng5, Dcst1, KIAA0247, Spg11, Ambn, Dynlt4, Gm2a, Gckr, Bbs10, Jpt2, Snrk, Pck1,
Sema3b, LOC100507656, Dnm3, Ca7, Asph, Zfp687, Nme8, Baz2b, Ankrd22, Lrrc18, Gng13, Acacb, Serpini2, Zfp354c, ZNF175, Ccdc14, Cfap263, Clec4n, Wnt3, Yipf6, Hinfp, Wdr59, Emx2, Nup37, Helq,
Pals1, C8b, Mpp7, Myom2, Tmem154, Chn2, ZNF658, Lrp10, Zfp36l1, Bpifa2, Asb17, Glod5, Gprc5c, Nbr1, Tjp2, Stk17b, Hbegf, Cog7, Cd300c, Garin1b, Ms4a1, Mybpc1, Atp1a4, Ccr5, C1ORF116,
Wdr36, Arhgef19, Adamts16, Mmp20, Treml2, Gpr156, Slc10a1, Epha2, Tas2r131, Casq2, Col8a2, Fam180a, Zbtb44, Abcb10, Atf1, Icmt, Rilp, Pnpla3, Gpr119, Stk24, Plekhg6, Dpf3, Dpy19l4, Slc31a1, Nobox,
Renbp, Saxo2, Ptprc, Naa30, Neurod1, Tnfsf13b, Scarf1, Adam2, Rft1, Syne2, P2ry6, Fhad1, Nfe2, Tnmd, Slc24a5, Styk1, Tekt4, Wbp4, Aqp1, Nsl1, Itih5, Atxn7l1, Tifa, C5ar1, Esrrg,
Antxrl

Down-regulated or lower (300):
Aarsd1, Dcc, Acp2, Actn2, Adcyap1, Adora3, Aff4, Agl, Aldob, Alkbh3, Anapc5, Ankrd39, Ano2, Hap1, Arhgdia, Arnt2, Arpc1a, Arpc3, Ascl1, Astn1, Atg9b, Atp6ap1, Atp6v1e1, Atp8a1, Avil,
B3galnt1, Baiap3, Bdnf, Bin1, Borcs5, Brd8, Bzw1, C19ORF53, C6ORF62, Cacna1e, Cacna2d1, Cartpt, Casd1, Casp2, Cbln2, Cd1d1, Cd83, Cdc14a, Cdh13, Cdk20, Cdkn2c, Cdo1, Cenpm, Cep170, Cer1,
Chaf1b, Chfr, Chmp2a, Cish, Clcc1, Clec10a, Cnga4, Cntnap3, Col25a1, Col6a2, Commd10, Copz2, Cpne6, Cpne7, Cpsf2, Crabp2, Crhbp, Cspg5, Cwc15, Cyb561d2, Dapk1, Dapk2, Dcaf7, Ddx39b, Dkk3,
Dmwd, Doc2a, Donson, Dsc2, Dusp7, Ebi3, Edn2, Eef1a1, Eef1b2, Eif3h, Enc1, Enpp3, Entpd1, Erp44, Fah, Fam171b, Fancl, Farp2, Fbxo25, Fbxw11, Fcgr2b, Fcrl5, Fga, Flot2, Fmo1,
Foxa1, Fxyd7, Fzr1, Gabra4, Gabrb3, Galnt14, Galntl6, Gch1, Gfra3, Gjb3, Gng2, Gng4, Gpr85, Gps1, Gpx3, Gramd1a, Grm7, Ngb, Hdgfl2, Hdgfl3, Helt, Herc1, Hnrnpd, Hpcal4, Hspa2,
Htatip2, Htr1a, Htt, Hyal1, Ica1l, Il1rapl1, Itga11, Jpt1, Kcna5, Kcnb1, Kcnj2, Kcnk2, Kidins220, Kifc2, L1cam, Lancl1, Lct, Lctl, Lman1l, Lmod3, Lmtk3, LOC728392, Lratd1, Lrrc42, Lrrc7,
Ly6h, Lypd6, Lyrm4, Lyzl4, Map2k4, Map6d1, Marcksl1, Matk, Mboat7, Megf8, Mid1, Mospd3, Mrpl50, Mtch1, Mtif2, Mttp, Mycbp2, Mycbpap, N4bp1, Naca, Nck2, Necab2, Nedd8, Nfkb2, Nfrkb,
Npy, Npy1r, Tec, Nr5a1, Nxph1, Olfm2, Oprm1, OR13C8, P2ry12, Pamr1, Pcca, Pcdh19, Pcyox1, Pde1a, Pde4b, Pde8b, Pdyn, Pld3, Ppp1r14c, Ppp1r1a, Prelid1, Prkacb, Prkar1b, Prkar2b, Prkg2,
Prrc2b, Psd, Ptp4a3, Ptprn, Rab2a, Rasgrp2, Rbbp9, Rhbdl1, Ripply3, Rnase9, Zfp36, Rnf180, Rpf2, Rpl27a, Rps11, Rps14, Rps21, Rps23, Rps25, Rtl1, Rxfp3, S100pbp, Scn2a, Scn3b, Sdf4,
Sema4f, Senp7, Set, Sfrp4, Shc3, Sim2, Slc23a2, Slc24a3, Slc26a5, Slc30a1, Slc33a2, Slc44a3, Snapc2, Sox12, Spaca3, Spcs2, Spred3, Srebf2, Srsf3, Ssh3, Sspn, St6galnac5, St8sia3, Stard3nl, Stard4,
Stmn1, Stx1a, Susd2, Syngr3, Synpr, Tab2, Tacr1, Tceal6, Tdrkh, Tent5b, Tfap2c, Tgfb1i1, Thnsl2, Timp2, Tlr9, Tmeff2, Tmem150a, Tmem179, Tmem45b, Tmem50a, Tmem79, Tppp, Trerf1, Trim27, Trim63,
Tro, Trp53bp1, Trub2, Tsc22d1, Ttc7, Txndc12, Txndc17, Ube2k, Ube2q2, Uchl1, Upf3a, Usp11, Usp29, Usp30, Vgf, Vps11, Vps35, Vwa5a, Wdr6, Wnt8a, Wrnip1, Wsb1, Xirp2, Zcchc18, Zdbf2

Set: lateral (dentate) cerebellar nucleus
